middle ear morphogenesis
Bos taurus, Gene Ontology annotations

The process in which the anatomical structures of the middle ear are generated and organized. The middle ear is the air-filled cavity within the skull of vertebrates that lies between the outer ear and the inner ear. It is linked to the pharynx (and therefore to outside air) via the Eustachian tube and in mammals contains the three ear ossicles, which transmit auditory vibrations from the outer ear (via the tympanum) to the inner ear (via the oval window).

Identifier: GO:0042474
Parent terms: is a embryonic morphogenesis; part of ear morphogenesis
Aspect: biological process
Evidence codes: IEA electronic annotation; ISS sequence or structural similarity

Genes annotated directly (4):
- OSR2 (odd-skipped related transciption factor 2): involved in, ISS
- EDNRA (endothelin receptor type A): involved in, IEA
- PRKRA (protein activator of interferon induced protein kinase EIF2AK2): involved in, ISS
- OSR1 (odd-skipped related transcription factor 1): involved in, IEA
